GO term: axonal transport
Species: Rattus norvegicus
Database: Gene Ontology annotations
Description: The directed movement of organelles or molecules along microtubules in axons.
Identifier: GO:0098930
Synonyms: axon cargo transport; axoplasmic transport
Parent terms: is a axo-dendritic transport
Child terms with annotated genes: anterograde axonal transport (47); retrograde axonal transport (23); axonal transport of mitochondrion (22); axonal transport of messenger ribonucleoprotein complex (1)
Aspect: biological process
Evidence codes: IEA electronic annotation; ISO sequence orthology

Genes annotated directly (4):
- Agbl4 (AGBL carboxypeptidase 4): acts upstream of or within, ISO
- Agtpbp1 (ATP/GTP binding carboxypeptidase 1): acts upstream of or within, ISO
- Atg16l1 (autophagy related 16-like 1): involved in, ISO
- Atg5 (autophagy related 5): involved in, IEA; ISO

Shown not to apply (1):
- Dctn1 (dynactin subunit 1): involved in, ISO

Further genes annotated to more specific terms (67):
Actr10, Ank3, Ap3b1, Ap3b2, Ap3d1, Ap3m1, Ap3m2, Ap3s1, Ap3s2, Arl8a, Arl8b, Armc10, Armcx1, Armcx2, Armcx3, Armcx6, Bloc1s1, Bloc1s2, Bloc1s3, Bloc1s4, Bloc1s5, Bloc1s6, Bsn, Caly, Cttn,
Dlg2, Dst, Dtnbp1, Dync1h1, Dynlrb1, ENSRNOG00000062839, Hap1, Hdac6, Hif1a, Hsbp1, Hspb1, Kif1a, Kif1b, Kif1c, Kif21a, Kif2a, Kif5a, Kif5b, Kif5c, Kifc2, Madd, Map1a, Map6, Mapk8ip3, Mgarp,
Ndel1, Nefh, Nefl, Neto1, Pafah1b1, Rab21, Rab27b, Snapin, Sod1, Spast, Spg7, Sybu, Terf2, Tmem108, Trak1, Trim46, Uchl1
